Organism: Sus scrofa
Source: Gene Ontology annotations
Aspect: molecular function
Evidence codes: IBA biological aspect of ancestor; IEA electronic annotation

Genes annotated directly (4):
- MOCS3 (molybdenum cofactor synthesis 3): enables, IBA
- MPST: enables, IEA
- TST: enables, IEA
- TSTD3: enables, IEA

GO term: thiosulfate-cyanide sulfurtransferase activity
Catalysis of the reaction: thiosulfate + hydrogen cyanide = thiocyanate + sulfite + 2 H+.
Identifier: GO:0004792
Parent terms: is a sulfurtransferase activity
